Curated Gene Ontology annotations of one organism
Evidence codes: ISS sequence or structural similarity

mitochondrial inner membrane (cellular component, GO:0005743)
- MT-CYB (Cytochrome b): located in, ISS

Organism: Myotis dasycneme
